# RAB28-related retinopathy

Organism: Homo sapiens
Source: GenCC gene-disease validity submissions

Genes (1):
- RAB28 (RAB28, member RAS oncogene family): definitive (autosomal recessive, ClinGen) PMID:23746546 PMID:25356532

Identifier: MONDO:0100448
